Organism: Homo sapiens
Source: TransmiR v3, ChIP-seq

Level 1: binding at a predicted promoter (8):
- hsa-mir-6859-2
- hsa-mir-1302-2
- hsa-mir-12136
- hsa-mir-6724-1
- hsa-mir-1302-3
- hsa-mir-1302-10
- hsa-mir-10401
- hsa-mir-3648-1

Level 2: binding at a promoter supported by high-throughput data (11):
- hsa-mir-6859-3
- hsa-mir-7111
- hsa-mir-4651
- hsa-mir-6859-1
- hsa-mir-5089
- hsa-mir-4485
- hsa-mir-1302-11
- hsa-mir-4786
- hsa-mir-6766
- hsa-mir-6866
- hsa-mir-4655

Transcription factor: BANF1 (barrier to autointegration nuclear assembly factor 1)
